Set: RPS12
Species: Homo sapiens
Database: Harmonizome dataset Pathway Commons Protein-Protein Interactions
Description: ribosomal protein S12. Ribosomes, the organelles that catalyze protein synthesis, consist of a small 40S subunit and a large 60S subunit. Together these subunits are composed of 4 RNA species and approximately 80 structurally distinct proteins. This gene encodes a ribosomal protein that is a component of the 40S subunit. The protein belongs to the S12E family of ribosomal proteins. It is located in the cytoplasm. Increased expression of this gene in colorectal cancers compared to matched normal colonic mucosa has been observed. As is typical for genes encoding ribosomal proteins, there are multiple processed pseudogenes of this gene dispersed through the genome. [provided by RefSeq, Jul 2008] (NCBI Entrez Gene Database, 6206)
Link: http://www.ncbi.nlm.nih.gov/gene/6206
Set type: interacting protein
Association: protein-protein associations from low-throughput or high-throughput protein-protein interaction data
Measurement: association by data aggregation

Genes (1280):
GRSF1, EEF1A1P5, NELFB, DDX20, HNRNPH2, DDR1, SET, MRPL9, SRP9, THUMPD1, HNRNPU, NUDT16, RPS6KA4, RAN, ATP5F1A, ATP5F1D, MPG, SLC25A13, RPL31, RPL6, PCMT1, TSLIG3A, EIF3B, MYH10, HP1BP3,
ALB, H2BC3, SRP14, PABPN1, RPS16, NQO2, VAMP2, DNAJB11, MAMDC2, PIK3R2, LARP1, S100A10, GALK1, HSDL2, MDN1, MME, EIF3F, POP5, NUFIP2, RAMAC, MTHFD1L, SYK, PCBD1, GTF2E2, KRT77,
DHX9, LIMA1, PTRH2, RFC5, CDK3, ABT1, THOC2, CAMSAP3, EIF4E, MRPS14, U2AF1, ESR1, ATP5F1B, TSLIG3B, SRSF9, TCOF1, IGF2BP1, CCAR1, ARRB1, SGPL1, API5, KPNA2, KRT2, RPS24, PSMC6,
STK33, EIF3E, ME2, PKM, EEA1, PTK2B, WDR5, H2AC4, RPL36, TIA1, EIF2S3, UTP14A, RASAL3, EIF4A1, ACTG2, TCEAL1, AGO1, USP39, PIGK, HNRNPA1, LIG3, GPATCH4, PSMB1, EIF3L, KRT18,
KCNAB1, HSP90AA1, GTF2I, CNP, YBX3, CCNT1, HADHB, RPL26L1, CAD, FN1, RPLP2, FAM120A, LUC7L, LSM7, GNL3, ACTC1, SPCS1, RPL15, DDX3Y, FARSB, HNRNPUL2, RPL37, RPS10P5, SRSF4, CNBP,
KRT17, NOC4L, EEF1B2, SNRPB2, GTPBP10, LRRC59, PCCB, METTL1, ZNF787, POLR3C, XRCC6, PAN2, CPSF2, CKAP4, POTEE, AIMP1, CCT4, ATP5PB, PSMD2, ZCCHC8, TNRC6A, DLAT, CSDE1, UBAP2L, MCCC2,
PUS1, BRI3BP, ASAH1, TUBA1A, NME1, DBT, EIF1AX, ZRANB2, TOP1, MVP, DST, ZC3H4, RPS8, S100A8, FUBP1, G3BP1, HTATSF1, GEMIN5, CCT2, NUP153, MTHFD1, CHMP2A, SUPT5H, TICAM2, PDF,
TNRC6B, CHCHD2, FXR1, LUC7L3, THRAP3, KTN1, H2BC17, POP1, COL8A1, TFPI, RBM22, SKIC8, MRPS2, SPATS2L, ARHGEF2, CCT5, STAU1, MRPS31, ILF3, PHB1, ADD3, TMED10, POLR2C, PPP1CB, RPL27A,
HNRNPA2B1, WDR36, PSMA4, GAK, MAP1S, SMURF1, CAPRIN1, DDX39B, PGD, MAP3K11, RPL3, DDX56, QARS, CAMK2D, PPIL4, DYNLL1, PPP1R10, PRKAG2, KRT78, PSMC1, H4C6, MGME1, LSM14A, GRWD1, POLD3,
RARS1, PYM1, SART3, DNAJC13, LRRC47, PRKAA1, MRPL16, EPRS1, RPP30, PSPC1, DSG1, NFATC2IP, SRSF2, LGALS7B, SNRNP40, RPL10, COLGALT1, USP7, SFPQ, RCC1, UTP23, TRIM25, DDOST, EMG1, USP10,
H2AC19, SIK3, PRPF3, RPS6KA1, RPL7, KRT16, MAPK14, GSK3B, SLC25A22, PRKAA2, ZC3H15, KRT10, RPS10, GPC4, HNRNPDL, MED1, DTYMK, LUC7L2, AP2M1, MCM4, HACD3, CAVIN3, CDIPT, PBXIP1, MRPS22,
FAR1, FBL, SEC11C, ALYREF, KRT73, LSM1, A1CF, PSIP1, RPLP1, SART1, LARP1B, NME2, COL17A1, PNN, RPS23, SRPK2, KRT13, PLOD1, RRBP1, AHNAK, CIRBP, C19orf53, SRSF5, POLR2B, RPL22,
MRPS18B, EXOSC6, RANBP2, TMPO, RPL12, PDPK1, FAU, NCAPD3, SMC2, EXOSC4, HSP90AB1, CCT3, NOLC1, YWHAZ, RPS19BP1, ISG20L2, UBR5, RBM15, RPL23A, SREK1, CTCF, HSPA4, RBM28, SF3B4, ARNT,
TDRD5, H2AC20, PES1, CRYBG1, STK10, CDK2, CC2D1A, RPS25, PLOD3, PTBP1, GCN1, PTCD3, TNK1, PIM1, PABPC1, ITCH, CDK2AP1, RPS11, PGAM5, PEG10, LARS1, LAD1, TRMT112, MRPS27, SPTBN1,
PIK3CB, HDAC6, HKDC1, MAGT1, TIAL1, KRT6A, AIMP2, FUS, NRF1, MAP3K14, EEF1E1, PHF5A, TMED9, SRRM2, JUP, SLC27A2, AAK1, QPCTL, KCNAB2, TFB2M, PTGES3, CAPZB, H2BC9, PDIA4, ATP2A2,
SLC25A1, PPL, HARS2, RSL1D1, CAT, TP53, CALR, ACTB, SNRPA1, PRKRA, PABPC4, PRPF19, NAA38, RPP38, HNRNPA0, PRDX5, ARF4, GTF3C2, PRKACA, SRPRA, EPB41, HSPA6, ZFR, SNU13, IMPDH2,
H1-3, CKAP5, ITGB4, MYH14, EIF4A2, FEN1, TSR1, RPL36AL, HNRNPC, H2BC26, MRPL11, DNAH1, DBR1, DDX6, H2BC15, STRAP, RPS13, PSMD13, MTFMT, RPL5, KRT5, CPSF6, PRPF4, IGF2BP3, LSM3,
DDA1, H3C2, SNRPE, DDX3X, DYNC1LI2, BCAS2, TARS2, FASN, MRPL18, DYNC1I2, SLC1A3, GTPBP4, ANKRD30B, PHF3, RPS3A, LGALS3BP, PIK3CA, EXOSC5, PSMD3, FTSJ3, FLNA, COPB1, XRCC1, RPL27, MCM5,
EXOSC10, NDUFS6, GSN, HNRNPH1, H3-3A, RPL26, MRPS16, HBA2, EIF5, CEP250, TRA2B, PSMD4, OBSL1, SF3B1, RBM42, RPS28, GRPEL1, PYCR3, HSPA5, CSNK1A1, RAD50, MSH6, HSPH1, SUPT16H, YWHAE,
NOP16, POLD2, YARS2, AKAP8, SLC25A3, CSNK2B, MKI67, EGFR, RPS14, ACOT8, POLRMT, TSLIG2, MARK3, SMC1A, TRIP12, RBM12, SOX15, FUBP3, LARP4B, PRMT5, HSPA1B, YBX1, ARG1, SYMPK, ATAD3A,
LDHB, LYZ, MRPL48, LONP1, RBBP4, NARS2, EIF4G3, SEPTIN9, RPS6, MPO, DBN1, HNRNPA3, LIN7C, DPY30, MRPS15, PIP4K2A, NPM1, AGBL1, RXRB, PRMT1, TBKBP1, SF3B2, COPA, VDAC3, HNRNPLL,
GTF2B, RPS26, PNPLA6, ATP5PO, RANBP9, USP38, MRPL40, PGGT1B, COPE, ZC3HAV1, TMED7, DYNC2H1, PLK1, TRIM11, PKP3, GTF3C5, CSE1L, KLB, COBLL1, SPTAN1, PHB2, SF3B3, RPS6KA6, ABCF1, DARS2,
DDX17, SNRNP70, IRS4, BCLAF1, MTDH, EML4, CHTF18, SNRPA, HNRNPA1L2, PCBP2, PRPF6, MRPS17, GSK3A, ZFP91, FAF1, CAPZA1, EIF3H, LYAR, KIFC1, TSN, MELK, MLEC, C1QBP, ASCC3, CKB,
GAR1, RPSA, RTCB, HDAC2, ASCC2, PLRG1, COPB2, POLR1C, XAB2, TUFM, HNRNPL, RPL10A, RBM10, CHCHD1, NISCH, KRT80, GANAB, KHDRBS1, BMS1, RPL30, ESF1, G3BP2, HSPD1, DRG1, ZNF326,
GRB7, H2AC14, HMX2, NOC2L, YWHAG, PRKAG1, MRPS18C, PKN1, DHX38, WDR6, TRIM29, RPL11, KARS1, FBXO22, EEF2, DDX42, GPRC5A, RPS7, KRT19, RPL7A, HPSE, IARS1, EEF1A1, PPIA, CHD3,
APP, ENO1, GNB4, KRT7, TOP2A, RPS6KA3, DNAJC9, PSMD11, CSTF1, H2BC12, GLYR1, JAK1, TAF15, UBC, FARP1, HNRNPK, SLC25A4, APEX1, RO60, ACOT9, RPS5, BPIFC, MRPL12, VDAC1, HNRNPM,
CHERP, ATXN2L, TECR, AURKA, LARP4, RPS18, HEBP1, TUBA1B, DHX16, VCP, SPCS2, HMGB1, RPL13, ADD1, PSMD1, DECR1, MYL6, MAP4, MRPS9, PRRC2A, MCCC1, PDHB, AGO4, CCDC124, HNRNPAB,
RFC1, GEMIN4, DDX54, HMGB3, NSRP1, PSMB4, SKIC3, TJP1, KDM1A, USP34, EIF3M, VIM, PSMC4, MIDEAS, HARS1, SEC31B, KRT6B, H2AC7, HMGB2, ALDH3A2, SF3A3, PSMC5, GAPDH, MICU2, SND1,
EIF2S2, ENY2, PECR, RPS17, NOB1, H2AC25, SRSF6, RPL35A, H2BC14, TOX4, RPS2, RPL34, SERBP1, ATIC, SPCS3, ANXA1, CLTC, SMU1, GTPBP1, RPS15A, IPO8, RPL23, DARS1, SRRM1, GNB2,
ZCCHC3, ACTN1, VARS2, LSM2, PRDX1, MPHOSPH10, MET, H1-0, CSTF2, CPSF1, POLR1A, HADHA, APOB, WWP2, TPR, PRKDC, MCM3, EHHADH, RACK1, LCK, UFL1, MYL12A, SDAD1, GNB1, SMC4,
ATP5F1C, POLR2I, RBM26, MICU1, EPB41L1, ANXA2, POP4, DLST, KRT14, PUS7, MYO6, LDHA, RPL35, H2AJ, ATP5ME, MYO1C, RPS27L, IPO7, PTS, PKN2, EIF4B, DDX46, CD4, GTF2E1, EIF4H,
WDR77, CUL3, EIF4EBP3, DHX15, ULK3, NOP9, TFAM, SLC25A5, PRPF8, ADAR, UBB, SNRPD1, H2BC18, LSM6, SUPV3L1, RPS9, KRT1, PNO1, TRMT61A, MOV10, POTEF, PSMD8, ANXA6, RALY, SRSF1,
TUBB3, SNRPD2, SLC25A6, GPKOW, EP400, CPSF3, BYSL, DYNC1LI1, PSMA6, GUF1, KCTD12, INTS1, NOP53, TNIK, IGF2BP2, RBM19, SSRP1, CAMK1D, SLX9, NMT1, RPL14, IQGAP1, MAPK8, TBL2, NOA1,
KRT9, TARDBP, LSM14B, TOP2B, UBR4, MYCBP, VDAC2, HNRNPR, RPS27A, LSM12, POLR2H, DSC1, PEG3, EEF1D, ACTA2, CELF1, HEXIM2, DNAJA1, UBE2O, DDB1, RPL19, CCDC88C, RBM3, PRPF31, RPL36A,
NOP58, SF3A2, NSUN2, NONO, MAP4K4, H2BC5, NARS1, SRSF3, TRMT6, RPS4Y1, NASP, HS2ST1, SEPTIN2, RPL10L, YBEY, TUBA4A, SSR4, DDX47, BMP2K, SHMT2, ACTL6A, ZC3H11A, MTREX, DDX1, RFC2,
PFKP, SCAF11, UBA52, H2BC12L, AP2A1, PUS7L, DYNC1H1, MDM2, MARK4, HSD17B4, CAVIN1, UNC45A, POLR2A, TFG, PELP1, TRMT2A, XRCC5, DAZAP1, DDX23, SSB, RBM14, FHOD1, EMD, LUZP2, EIF3I,
DUS3L, PPP1CA, SMC3, TP53BP1, TOE1, SRPRB, AGK, MRPL41, PSMD12, NOM1, HEXIM1, MARK2, SLC25A31, YTHDF3, LACTB, MARCKSL1, CMAS, SYNE1, EIF3CL, EIF3A, SURF4, SRSF7, RANGAP1, POLR3E, TGM3,
POLDIP2, AURKB, HSP90B1, RNMT, EIF3C, RPS4X, DNAH2, GOLGB1, RPL4, HDLBP, ATP9A, MRPS35, MRPL15, NOP2, ACLY, PCID2, TUBA1C, CCT7, PRKAB2, BUD23, SCYL2, STK4, MRPS26, GTF3C3, MARCKS,
KRT15, CCT8, SMAD6, H2AC12, USP9X, MOGS, TMEM214, SNRPD3, RPLP0, NKAP, UTP3, RPS20, TMEM109, NELFA, KIF2A, DNAJA2, TRIM28, CTNND1, DKC1, ABCD3, DDX50, FLII, SSBP1, AP2B1, VCAM1,
ELAVL1, PRKCA, EPPK1, NOP56, PRKAB1, ANP32A, RARS2, AUH, SIK2, CALCOCO2, FER, NUMA1, HRNR, IKBKE, MRPS28, MYCBP2, ACTN4, HNRNPF, H1-10, MRPS11, ARFGEF2, FIP1L1, CFAP410, EEF1G, PSMA7,
NELFE, ACTR2, CSTF3, SAFB2, HNRNPH3, CLPB, H1-4, DDRGK1, NUAK1, SMURF2, KPNB1, PCBP1, UTRN, ERH, SNRPC, RPL32, DSP, EIF3D, SEPTIN7, PIK3R3, POLR2E, SPR, H2BC11, GNL2, PLEC,
RPS15, PSMA2, MSH2, DNAJC10, ASF1B, CELF2, H1-1, BCAP31, HNRNPUL1, NOP14, EPB41L2, RPS21, ALKBH7, TXN, LAMB2, HSPA8, FMR1, DDX5, RPL28, NUSAP1, NAT10, SF3A1, NIP7, PTBP3, RPL21,
ECPAS, GTF3C4, GOLGA2, DIS3, PIK3R1, CDC42, LMNA, PSMC2, PRKCI, H1-5, POLDIP3, EIF4G1, DHX57, XRN2, SHOC2, FAM151B, H2BC21, YTHDF2, YWHAQ, PSMC3, FLG2, RPS3, POLR3A, IKBKG, POLR2D,
ASPH, H3-4, DEK, SUB1, BUD31, ACTR3, DDX27, WWP1, ESYT1, PUM3, RPL18A, ASF1A, MEX3C, MRPS34, RRP12, CAMK2G, TRIM21, SYNCRIP, AZI2, LRPPRC, RFC3, ARSB, MRPS12, CSNK2A2, MYO1B,
PPIG, RPS27, YTHDF1, TNK2, TCP1, IK, IDS, H1-2, PARP1, H3C15, SLC25A10, NUDT21, TMED1, EIF3K, EWSR1, ACOX1, MYBBP1A, RBBP7, DAP3, P4HB, UBL4A, IFI16, ERI1, RPL18, RPL8,
SLTM, SLIRP, NOC3L, HNF4A, RTCA, RFC4, RPN1, RPL37A, SF3B5, TBK1, S100A9, FLNB, XPO1, UPF1, PRKCD, PCCA, TUBB4B, CHD4, DDX28, ILF2, ACACA, NAP1L1, AKAP1, TANK, SQSTM1,
DCD, NUCLEOLIN, H2BC7, RECQL, POLR3D, GYS1, AGO2, RPS29, RRS1, RBMX, DHX30, BAG3, KRT4, MRPL17, SRRT, GNAI2, CWF19L1, RUVBL1, RBM27, MARS1, CPT1A, RPN2, SIRT7, RBM39, TNPO1,
KHSRP, U2AF2, RUVBL2, TUBB, DHX8, MRPS7, PUF60, RPL24, SCAF4, HNRNPD, TMED2, CHLSN, DDX18, SUCLA2, FGFBP1, GVINP1, SRSF11, DHCR24, SACK1H, PLCD3, CUL1, SRPK1, NXF1, RPL29, SNRNP200,
EZR, MATR3, FASTKD2, SUMO2, ANP32B, RPL38, MAP1B, PPP1CC, POLR1G, EIF3G, ATP5PD, SLC3A2, TFRC, ESYT2, EFTUD2, SEC11A, NELFCD, LSG1, NIPSNAP1, RNF2, MRPS23, HSPB1, CSNK2A1, SMARCC1, HDAC1,
MYH9, CPSF7, HSPA9, RPL13A, PRP4K, RPS19, DCAF1, DDX55, PRKCSH, FNTA, MRE11, EPB41L5, DHRS2, H2AC13, TTN, UBTF, H2AC6, STK3, CCT6A, POLD1, U2SURP, MARK1, RPL13AP3, RPL17, RBM17,
IMP3, CCDC86, RPS4Y2, MRM1, SMARCA4, AIFM1, CDC5L, CAMKK2, TF, YWHAB, KRT8, H2BC13, EEF1A2, THBS1, LAMA5, PRRC2C, NPLOC4, RTRAF, SERPINB12, DDX21, EIF5B, UHRF1, GTF3C1, SUPT4H1, AGRN,
TJP2, USP11, AGO3, EIF2S1, NKRF
